# X-linked retinoschisis ORPHA:792

Organism: Homo sapiens
Source: Enrichr library Orphanet Augmented 2021
Set type: genes associated with a disease
Resource: http://www.orphadata.org/

Genes (100):
SYP FABP12 GNAT1 SRRM4 OLFM3 MUPP CRB1 DLGAP2 SCN1A GABRG2 OPN1MW2 CELF3 ACTL6B LRIT2 CPLX3 MMD2 GAD2 OPCML SLC39A12 CLVS2 LRIT1 SLC17A6 RLBP1 KCNJ9 TMEM196
SVOP AMER3 PAK5 GRM1 SLC24A2 IGSF21 CTNNA2 CABP2 GABRA1 HPCA FIMP1 PDC CHRNB3 CPNE6 SLC17A7 EIF4E1B TMEM130 KCNC2 NR2E1 NPVF OR6B3 RHO ST8SIA3 GNL2P1 RCVRN
SLITRK2 PCARE PDE6H CACNG3 GRIA2 GUCA1C VSTM2A DEFB119 BSPH1 CA10 OPN1LW SV2B SYNPR CARTPT OPN1MW VWC2L TCEAL5 MAGEE2 SLC32A1 GRIA1 STMN4 NAPB SCN3B TCEAL6 HTR5A
PHF24 VSTM2B NSG2 PCSK2 TNR SEPTIN4 GUCA1A CNGB1 ATP1B2 RGS8 HCN1 AQP4 RIT2 LHFPL3 RS1 GJD2 RBP3 CELF4 ATP2B3 WIF1 VSX2 NEUROD4 AMER2 PCP4 ELAVL3
